Organism: Danio rerio
Source: Gene Ontology annotations
Aspect: biological process
Evidence codes: IBA biological aspect of ancestor; IEA electronic annotation; ISS sequence or structural similarity

Genes annotated directly (3):
- abl2 (ABL proto-oncogene 2, non-receptor tyrosine kinase): involved in, IEA
- tenm3 (teneurin transmembrane protein 3): involved in, ISS
- tenm4 (teneurin transmembrane protein 4): involved in, ISS

Genes annotated directly: involved in, IBA (4):
rapgef1a twf2b cisha rapgef1b

Further genes annotated to more specific terms (7):
atoh7, caprin2, clcf1, cntf, pacsin1a, pacsin1b, tncb

GO term: positive regulation of neuron projection development
Any process that increases the rate, frequency or extent of neuron projection development. Neuron projection development is the process whose specific outcome is the progression of a neuron projection over time, from its formation to the mature structure. A neuron projection is any process extending from a neural cell, such as axons or dendrites (collectively called neurites).
Identifier: GO:0010976
Parent terms: is a regulation of neuron projection development; is a positive regulation of cell projection organization
Regulates: positively regulates neuron projection development
Child terms with annotated genes: positive regulation of dendritic spine morphogenesis (1); positive regulation of neuron projection regeneration (3); positive regulation of dendrite development (2); positive regulation of axon guidance (1)
